Organism: Homo sapiens
Source: ChEA3 tissue library, osteoblast
Content: genes co-expressed with the factor in samples of this tissue

Co-expressed genes (300):
SLC15A3 LY6E IFITM1 IFIH1 PLSCR1 EIF4BP7 IFIT2 SAMHD1 CMPK2 IFIT3 TRIM69 CD82 GSDMD IFI35 HERC6 IFIT1 FUZ MX2 UBE2L6 OAS1 PHYHD1 RPL13 UQCRFS1P1 ETNK2 H1-10
PSMB9 H1-0 GPX1P1 SIPA1 CIAO3 PSMB8 CCDC85B CYBA FCMR EIF3G XAB2 TRIM14 GALK1 B2M ABHD8 IFI6 BAX APOBEC3G NECAB3 MRPS34 IRF3 NFKBIE STXBP2 AKR1B1 RPS9
APOBEC3F NDUFV1 RPL28 RPL8 FDXR CHEK2 RSAD2 USP18 USF1 SP110 ISG15 MX1 CXCL1 CUTA IFI44 MACROD1 PHLDB3 RELB ZFYVE19 IRF9 TARBP2 HHEX IL22RA1 ACY1 DRG2
SELENOO MVB12A PHKG2 TNIP1 GPX1 NUBP2 COMMD4 RTP4 VRK3 PNPT1 NAT14 GUCY2D BTN3A2 PIH1D1 PRDX2 NOL12 RPL36 SPRYD4 PIN1 AIP UCK1 DHPS UCKL1 GPS1 CLMN
RPS15 ARRB2 CUEDC2 RPL18 DENND2A POLR2J4 ATP5MC2 FLOT1 EPSTI1 SP100 PRKD2 RIGI MFSD2B SH3BP1 ZNF581 DNPEP RPS16 PTOV1 THOC6 HLA-B ETV4 TAP1 ZNF385A FSD1 UBOX5
KLHDC4 HMG20B HEXIM2 HLA-F TMEM205 MRPL10 DNAJC22 SCRN2 DHX58 SHFL LAP3 OASL RPS11 RPL18A CXCL5 DTX3L OTUB1 RPS3 RPL7A OAS3 ALDH16A1 CCHCR1 INPP5D CYFIP2 PEX14
ENKD1 PSME2 TUFM CNPY3 PARP10 CASP1 IFNLR1 MAF1 UBXN1 CMBL NCBP2AS2 ZNF219 DUS3L NDUFS7 NOP53 MTG2 SUGP1 MRPL2 CARHSP1 EEF1D GSTP1 VAMP5 PARP9 NFKB2 TUSC2
GMPR2 GNB5 GFER RPLP2 PICK1 GET3 TXNRD2 C1orf35 NINJ1 MPG PRPF31 TMEM53 HERC5 RAB38 YDJC AAMP PRELID1 TREX1 NOSIP UROD MRPL38 UBE2S GYPC ASPSCR1 MCAT
PHF19 BABAM1 PLAAT4 SHF UBALD2 MUTYH EIF3FP3 SLC68A1 TM7SF2 NDUFAF3 TRUB2 OAS2 MRPL43 CCL2 PPP2R3B TYSND1 COMMD1 DTNB GPSM3 SHARPIN PYCARD TIPE1 ZNF511 HTRA2 TSEN34
RNF114 RPS6 FBL COQ8A RPL35 RPUSD3 EEF1A1P6 RPS28 ATP5F1D CPXM1 TRMT112 COQ4 GPN2 DYNC2I2 TAF8 PAF1 OTP PSME1 POLR2L NUDT5 TECR ERGIC3 RPSA RPL13A RP11-196I18.3
PNKD CNP MDK MRPS18B IMP3 PHB2 DDX60 BCAS4 RPS10 CDT1 KCTD17 LCE1B RPL14 HDAC1 UQCRC1 LLGL2 RBM38 SEPTIN1 TARS2 UBXN11 MRPS26 RPP25L UBL7 KHDC1 CLMB
IP6K2 CLDN5 SDR39U1 BEX3 MAP4K2 RPLP1 CASP4 NMRAL1 CYC1 LAMC3 SMYD4 MIF DHRS1 CSF3 SNRPB MTG1 E2F4 RACK1 RPS5 RPS29 TSFM RNF166 RNF5 TSEN54 TK1

Transcription factor: IRF7 (interferon regulatory factor 7)
